# Isolated congenital breast hypoplasia/aplasia ORPHA:180188

Organism: Homo sapiens
Source: Enrichr library Orphanet Augmented 2021
Set type: genes associated with a disease
Resource: http://www.orphadata.org/

Genes (101):
- CHST3 (carbohydrate sulfotransferase 3)
- PTK2 (protein tyrosine kinase 2)
- TOM1L1 (target of myb1 like 1 membrane trafficking protein)
- DAB2IP (DAB2 interacting protein)
- PTPRU (protein tyrosine phosphatase receptor type U)
- LRP4 (LDL receptor related protein 4)
- CASKIN2 (CASK interacting protein 2)
- DAG1 (dystroglycan 1)
- ARHGEF16 (Rho guanine nucleotide exchange factor 16)
- YAP1 (Yes1 associated transcriptional regulator)
- PPIC (peptidylprolyl isomerase C)
- PLS3 (plastin 3)
- PTPRF (protein tyrosine phosphatase receptor type F)
- PTPN21 (protein tyrosine phosphatase non-receptor type 21)
- COL4A5 (collagen type IV alpha 5 chain)
- GNA11 (G protein subunit alpha 11)
- LGR4 (leucine rich repeat containing G protein-coupled receptor 4)
- EGFR (epidermal growth factor receptor)
- SCARA3 (scavenger receptor class A member 3)
- KIAA1217 (KIAA1217)
- CCN1 (cellular communication network factor 1)
- EPHA2 (EPH receptor A2)
- DDAH1 (dimethylarginine dimethylaminohydrolase 1)
- CTNND1 (catenin delta 1)
- TMEM54 (transmembrane protein 54)
- LAMB2 (laminin subunit beta 2)
- S100A16 (S100 calcium binding protein A16)
- ASAP2 (ArfGAP with SH3 domain, ankyrin repeat and PH domain 2)
- AGAP1 (ArfGAP with GTPase domain, ankyrin repeat and PH domain 1)
- SEZ6L2 (seizure related 6 homolog like 2)
- ASS1 (argininosuccinate synthase 1)
- LAMB1 (laminin subunit beta 1)
- CD276 (CD276 molecule)
- NCKAP1 (NCK associated protein 1)
- NR2F2 (nuclear receptor subfamily 2 group F member 2)
- CNOT12 (CCR4-NOT transcription complex subunit 12)
- RBFOX2 (RNA binding fox-1 homolog 2)
- CAP2 (cyclase associated actin cytoskeleton regulatory protein 2)
- NHSL3 (NHS like 3)
- LYPD6 (LY6/PLAUR domain containing 6)
- LIFR (LIF receptor subunit alpha)
- DLG5 (discs large MAGUK scaffold protein 5)
- CDC42BPA (CDC42 binding protein kinase alpha)
- SDC1 (syndecan 1)
- RHBDF1 (rhomboid 5 homolog 1)
- AADAT (aminoadipate aminotransferase)
- PCGF2 (polycomb group ring finger 2)
- ENAH (ENAH actin regulator)
- PARVA (parvin alpha)
- ARHGAP39 (Rho GTPase activating protein 39)
- LRIG3 (leucine rich repeats and immunoglobulin like domains 3)
- DOCK1 (dedicator of cytokinesis 1)
- RND3 (Rho family GTPase 3)
- TSPAN6 (tetraspanin 6)
- CTTN (cortactin)
- SHROOM2 (shroom family member 2)
- RTKN (rhotekin)
- ADCY6 (adenylate cyclase 6)
- SOX9 (SRY-box transcription factor 9)
- MPDZ (multiple PDZ domain crumbs cell polarity complex component)
- CCND1 (cyclin D1)
- GNG12 (G protein subunit gamma 12)
- LRP11 (LDL receptor related protein 11)
- ANTXR1 (ANTXR cell adhesion molecule 1)
- TJP1 (tight junction protein 1)
- GPC1 (glypican 1)
- SNX7 (sorting nexin 7)
- CEP170B (centrosomal protein 170B)
- SH3D19 (SH3 domain containing 19)
- BCAR1 (BCAR1 scaffold protein, Cas family member)
- TEAD1 (TEA domain transcription factor 1)
- VWA1 (von Willebrand factor A domain containing 1)
- FAT1 (FAT atypical cadherin 1)
- MYO6 (myosin VI)
- MYO1B (myosin IB)
- LAMA5 (laminin subunit alpha 5)
- GTF2IRD1 (GTF2I repeat domain containing 1)
- SYT7 (synaptotagmin 7)
- SHROOM3 (shroom family member 3)
- FNBP1L (formin binding protein 1 like)
- CDC42BPB (CDC42 binding protein kinase beta)
- PARD3 (par-3 family cell polarity regulator)
- FKBP9 (FKBP prolyl isomerase 9)
- SEMA3F (semaphorin 3F)
- FKBP10 (FKBP prolyl isomerase 10)
- AMOTL2 (angiomotin like 2)
- TEAD3 (TEA domain transcription factor 3)
- UNC13B (unc-13 homolog B)
- CDR2L (cerebellar degeneration related protein 2 like)
- PLXNB1 (plexin B1)
- EPB41L1 (erythrocyte membrane protein band 4.1 like 1)
- WWC1 (WW and C2 domain containing 1)
- TANC1 (tetratricopeptide repeat, ankyrin repeat and coiled-coil containing 1)
- RAI14 (retinoic acid induced 14)
- PACSIN3 (protein kinase C and casein kinase substrate in neurons 3)
- SH3BP4 (SH3 domain binding protein 4)
- MID1 (midline 1)
- MAGI1 (membrane associated guanylate kinase, WW and PDZ domain containing 1)
- SPTBN2 (spectrin beta, non-erythrocytic 2)
- EPB41L4B (erythrocyte membrane protein band 4.1 like 4B)
- MMP15 (matrix metallopeptidase 15)
